GO term: lactosylceramide biosynthetic process
Species: Macaca mulatta
Database: Gene Ontology annotations
Description: The chemical reactions and pathways resulting in the formation of lactosylceramides that begins with the synthesis of a disaccharide core 4-Gal-beta-1,4-Glc-ceramide. This core can be further elongated with the sequential addition of various carbohydrate units and is also the precursor for the synthesis of gangliosides, globosides and isoglobosides.
Identifier: GO:0001572
Synonyms: lacto-series glycosphingolipid biosynthesis; lactosylceramide anabolism; lactosylceramide biosynthesis; lactosylceramide formation; lactosylceramide synthesis
Parent terms: is a glycosphingolipid biosynthetic process; is a ceramide biosynthetic process
Aspect: biological process
Evidence codes: IEA electronic annotation

Genes annotated directly (1):
- B4GALT6 (beta-1,4-galactosyltransferase 6): involved in, IEA
